GO term: uroporphyrinogen-III synthase activity
Species: Rattus norvegicus
Database: Gene Ontology annotations
Description: Catalysis of the reaction: hydroxymethylbilane = H2O + uroporphyrinogen III.
Identifier: GO:0004852
Parent terms: is a hydro-lyase activity
Aspect: molecular function
Evidence codes: IDA direct assay; IEA electronic annotation; ISO sequence orthology

Genes annotated directly (2):
- Hmbs (hydroxymethylbilane synthase): enables, IDA PMID:6466301
- Uros (uroporphyrinogen III synthase): contributes to, IDA PMID:6604545 | enables, IEA; ISO
